Organism: Homo sapiens
Source: DisGeNET, curated associations
Class: Mental or Behavioral Dysfunction

Associated genes (101):
- CACNA1C (calcium voltage-gated channel subunit alpha1 C): score 0.50; PSYGENET; 3 papers
- C9orf72 (C9orf72-SMCR8 complex subunit): score 0.50; PSYGENET; 3 papers
- MED12 (mediator complex subunit 12): score 0.42; PSYGENET; 1 papers
- BDNF (brain derived neurotrophic factor): score 0.40; CTD; 1 papers
- HTR2A (5-hydroxytryptamine receptor 2A): score 0.40; CTD; 1 papers
- PAH (phenylalanine hydroxylase): score 0.40; PSYGENET; 1 papers
- LEP (leptin): score 0.35; PSYGENET; 2 papers
- PDE10A (phosphodiesterase 10A): score 0.35; PSYGENET; 1 papers
- FKBP5 (FKBP prolyl isomerase 5): score 0.34; PSYGENET; 1 papers
- MAOA (monoamine oxidase A): score 0.34; PSYGENET; 1 papers
- ANK3 (ankyrin 3): score 0.33; PSYGENET; 2 papers
- CALR (calreticulin): score 0.33; PSYGENET; 2 papers
- GCH1 (GTP cyclohydrolase 1): score 0.33; PSYGENET; 1 papers
- NR3C1 (nuclear receptor subfamily 3 group C member 1): score 0.33; CTD; 1 papers
- TCF4 (transcription factor 4): score 0.33; PSYGENET; 1 papers
- ADH1B (alcohol dehydrogenase 1B (class I), beta polypeptide): score 0.32; PSYGENET; 1 papers
- CRHR1 (corticotropin releasing hormone receptor 1): score 0.32; PSYGENET; 1 papers
- CYP2B6 (cytochrome P450 family 2 subfamily B member 6): score 0.32; PSYGENET; 1 papers
- DLX1 (distal-less homeobox 1): score 0.32; PSYGENET; 1 papers
- GRIN1 (glutamate ionotropic receptor NMDA type subunit 1): score 0.32; CTD; 1 papers
- KCNH2 (potassium voltage-gated channel subfamily H member 2): score 0.32; PSYGENET; 2 papers
- PVALB (parvalbumin): score 0.32; CTD; 1 papers
- NPAS3 (neuronal PAS domain protein 3): score 0.32; PSYGENET; 1 papers
- TET1 (tet methylcytosine dioxygenase 1): score 0.32; PSYGENET; 1 papers
- NDEL1 (nudE neurodevelopment protein 1 like 1): score 0.32; PSYGENET; 2 papers
- TPH2 (tryptophan hydroxylase 2): score 0.32; PSYGENET; 2 papers
- CD34 (CD34 molecule): score 0.31; PSYGENET; 1 papers
- DRD5 (dopamine receptor D5): score 0.31; CTD; 1 papers
- FTL (ferritin light chain): score 0.31; PSYGENET; 1 papers
- GLUL (glutamate-ammonia ligase): score 0.31; PSYGENET; 1 papers
- GRIK3 (glutamate ionotropic receptor kainate type subunit 3): score 0.31; PSYGENET; 1 papers
- GRIK4 (glutamate ionotropic receptor kainate type subunit 4): score 0.31; PSYGENET; 1 papers
- GSTP1 (glutathione S-transferase pi 1): score 0.31; PSYGENET; 1 papers
- HTR5A (5-hydroxytryptamine receptor 5A): score 0.31; PSYGENET; 1 papers
- ME2 (malic enzyme 2): score 0.31; PSYGENET; 1 papers
- GADD45B (growth arrest and DNA damage inducible beta): score 0.31; PSYGENET; 2 papers
- SEPTIN2 (septin 2): score 0.31; PSYGENET; 1 papers
- NQO2 (N-ribosyldihydronicotinamide:quinone dehydrogenase 2): score 0.31; PSYGENET; 1 papers
- NPY1R (neuropeptide Y receptor Y1): score 0.31; PSYGENET; 1 papers
- OPRM1 (opioid receptor mu 1): score 0.31; PSYGENET; 2 papers
- ABCB1 (ATP binding cassette subfamily B member 1): score 0.31; PSYGENET; 1 papers
- PTPRC (protein tyrosine phosphatase receptor type C): score 0.31; PSYGENET; 1 papers
- SAT1 (spermidine/spermine N1-acetyltransferase 1): score 0.31; PSYGENET; 1 papers
- ST3GAL1 (ST3 beta-galactoside alpha-2,3-sialyltransferase 1): score 0.31; PSYGENET; 1 papers
- SLC6A9 (solute carrier family 6 member 9): score 0.31; PSYGENET; 1 papers
- TBX1 (T-box transcription factor 1): score 0.31; PSYGENET; 2 papers
- TDO2 (tryptophan 2,3-dioxygenase): score 0.31; PSYGENET; 1 papers
- TGFB1 (transforming growth factor beta 1): score 0.31; PSYGENET; 1 papers
- TRPM2 (transient receptor potential cation channel subfamily M member 2): score 0.31; PSYGENET; 1 papers
- TYR (tyrosinase): score 0.31; PSYGENET; 1 papers
- PLA2G6 (phospholipase A2 group VI): score 0.31; PSYGENET; 1 papers
- SELENBP1 (selenium binding protein 1): score 0.31; CTD; 1 papers
- GPR52 (G protein-coupled receptor 52): score 0.31; PSYGENET; 1 papers
- PICK1 (protein interacting with PRKCA 1): score 0.31; PSYGENET; 1 papers
- FEZ1 (fasciculation and elongation protein zeta 1): score 0.31; PSYGENET; 1 papers
- RBM12 (RNA binding motif protein 12): score 0.31; CTD; 1 papers
- OLIG2 (oligodendrocyte transcription factor 2): score 0.31; PSYGENET; 1 papers
- WWC1 (WW and C2 domain containing 1): score 0.31; PSYGENET; 1 papers
- TENM4 (teneurin transmembrane protein 4): score 0.31; PSYGENET; 1 papers
- APOBEC3C (apolipoprotein B mRNA editing enzyme catalytic subunit 3C): score 0.31; PSYGENET; 1 papers
- SLC39A3 (solute carrier family 39 member 3): score 0.31; PSYGENET; 1 papers
- SHANK1 (SH3 and multiple ankyrin repeat domains 1): score 0.31; PSYGENET; 1 papers
- GNB1L (G protein subunit beta 1 like): score 0.31; PSYGENET; 2 papers
- NDE1 (nudE neurodevelopment protein 1): score 0.31; PSYGENET; 1 papers
- SOBP (sine oculis binding protein homolog): score 0.31; PSYGENET; 1 papers
- PBRM1 (polybromo 1): score 0.31; PSYGENET; 1 papers
- PAK5 (p21 (RAC1) activated kinase 5): score 0.31; PSYGENET; 1 papers
- ZSCAN31 (zinc finger and SCAN domain containing 31): score 0.31; PSYGENET; 1 papers
- KCNH6 (potassium voltage-gated channel subfamily H member 6): score 0.31; PSYGENET; 1 papers
- APOBEC3A (apolipoprotein B mRNA editing enzyme catalytic subunit 3A): score 0.31; PSYGENET; 1 papers
- SP8 (Sp8 transcription factor): score 0.31; PSYGENET; 1 papers
- ADARB1 (adenosine deaminase RNA specific B1): score 0.30; PSYGENET; 1 papers
- AVP (arginine vasopressin): score 0.30; CTD; 1 papers
- BCL9 (BCL9 transcription coactivator): score 0.30; PSYGENET; 1 papers
- CCKAR (cholecystokinin A receptor): score 0.30; PSYGENET; 1 papers
- CDH17 (cadherin 17): score 0.30; PSYGENET; 1 papers
- CSF2RB (colony stimulating factor 2 receptor subunit beta): score 0.30; PSYGENET; 1 papers
- FGFR2 (fibroblast growth factor receptor 2): score 0.30; PSYGENET; 1 papers
- GNA12 (G protein subunit alpha 12): score 0.30; PSYGENET; 1 papers
- GSTA1 (glutathione S-transferase alpha 1): score 0.30; PSYGENET; 1 papers
- HDAC2 (histone deacetylase 2): score 0.30; PSYGENET; 1 papers
- HLA-B (major histocompatibility complex, class I, B): score 0.30; PSYGENET; 1 papers
- HLA-E (major histocompatibility complex, class I, E): score 0.30; PSYGENET; 1 papers
- HTR1B (5-hydroxytryptamine receptor 1B): score 0.30; CTD; 1 papers
- MEF2A (myocyte enhancer factor 2A): score 0.30; PSYGENET; 1 papers
- NPAS1 (neuronal PAS domain protein 1): score 0.30; PSYGENET; 1 papers
- NTRK1 (neurotrophic receptor tyrosine kinase 1): score 0.30; CTD; 1 papers
- PAWR (pro-apoptotic WT1 regulator): score 0.30; PSYGENET; 1 papers
- PCNT (pericentrin): score 0.30; PSYGENET; 1 papers
- PPP3CC (protein phosphatase 3 catalytic subunit gamma): score 0.30; PSYGENET; 1 papers
- PRKCA (protein kinase C alpha): score 0.30; PSYGENET; 1 papers
- SLC12A2 (solute carrier family 12 member 2): score 0.30; PSYGENET; 1 papers
- SNAP25 (synaptosome associated protein 25): score 0.30; CTD; 1 papers
- SP1 (Sp1 transcription factor): score 0.30; PSYGENET; 1 papers
- CPLX2 (complexin 2): score 0.30; CTD; 1 papers
- CPLX1 (complexin 1): score 0.30; CTD; 1 papers
- ARHGAP26 (Rho GTPase activating protein 26): score 0.30; PSYGENET; 1 papers
- HPGDS (hematopoietic prostaglandin D synthase): score 0.30; PSYGENET; 1 papers
- DGCR8 (DGCR8 microprocessor complex subunit): score 0.30; PSYGENET; 1 papers
- ST6GALNAC1 (ST6 N-acetylgalactosaminide alpha-2,6-sialyltransferase 1): score 0.30; PSYGENET; 1 papers
- LMOD2 (leiomodin 2): score 0.30; PSYGENET; 1 papers

Disease: Psychotic Disorders
UMLS: C0033975
